Organism: Pseudomonas aeruginosa PAO1
Source: Gene Ontology annotations
Aspect: molecular function
Evidence codes: IBA biological aspect of ancestor; IEA electronic annotation

Genes annotated directly (2):
- PA3806 (23S rRNA (adenine(2503)-C(2))-methyltransferase RlmN): enables, IEA; IBA
- PA1839: enables, IEA; IBA

Genes annotated directly: enables, IEA (7):
PA0017, PA3048, PA3817, PA4936, PA5127, rlmD, trmA

Further genes annotated to more specific terms (21):
PA4627, ftsJ, PA3456, rsmG, PA0354, PA4617, PA3680, PA5071, PA4790, PA3840, PA5019, trmB, PA3388, trmD, PA4420, PA4004, PA1563, PA0370, ksgA, PA0419, PA4422

GO term: RNA methyltransferase activity
Catalysis of the transfer of a methyl group from a donor to a nucleoside residue in an RNA molecule.
Identifier: GO:0008173
Parent terms: is a methyltransferase activity; is a catalytic activity, acting on RNA
Child terms with annotated genes: tRNA methyltransferase activity (9); rRNA methyltransferase activity (21); RNA 2'-O-methyltransferase activity (4)
